Organism: Aspergillus nidulans FGSC A4
Source: Gene Ontology annotations
Aspect: biological process
Evidence codes: IBA biological aspect of ancestor

Genes annotated directly (1):
- ANIA_04161 (SOS response-associated peptidase): involved in, IBA

GO term: double-strand break repair via alternative nonhomologous end joining
An instance of double-strand break repair via nonhomologous end joining that is independent of factors important for V(D)J recombination (as opposed to classical nonhomologous end joining). It often results in a deletion with microhomology (i.e. 5-25bp homology) at the repair junction. Among different subclasses of nonhomologous end joining (NHEJ), alternative NHEJ appears to play a significant role in the etiology of mutations that arise during cancer development and treatment.
Identifier: GO:0097681
Synonyms: double-strand break repair via microhomology-mediated end joining
Parent terms: is a double-strand break repair via nonhomologous end joining
